Organism: Homo sapiens
Source: Enrichr library PFOCR Pathways 2023
Set type: genes read from a pathway figure of a published paper
Resource: https://pfocr.wikipathways.org/

Genes (10):
AKT1 BAD EGF HRAS JUN MAP2K1 MTOR PRRT2 RAF1 TP53

Gene list: PMC6548416 F2
Study: PMC6548416
